PD232545
Homo sapiens, Probes & Drugs

Targets (4):
- FTL (ferritin light chain): biochemical pActivity 4.3
- HSF1 (heat shock transcription factor 1): cellular pActivity 5.46
- HTT (huntingtin): biochemical pActivity 5.45
- RORC (RAR related orphan receptor C): biochemical pActivity 4.5
